Disease: hereditary spastic paraplegia 62
Species: Danio rerio
Database: Alliance of Genome Resources disease annotations
Description: A hereditary spastic paraplegia that has material basis in mutation in the ERLIN1 gene on chromosome 10q24.
Identifier: DOID:0110813
Synonyms: autosomal recessive spastic paraplegia 62; autosomal recessive spastic paraplegia type 62; spastic paraplegia-62; SPG62
Parent terms: is a autosomal recessive disease; is a hereditary spastic paraplegia
Evidence codes: IEA electronic annotation

Associated genes (1):
- erlin1 (ER lipid raft associated 1): implicated via orthology, IEA based on ERLIN1 (Hsa)
